GO term: diamine N-acetyltransferase activity
Species: Canis lupus familiaris
Database: Gene Ontology annotations
Description: Catalysis of the reaction: an alkane-alpha,omega-diamine + acetyl-CoA = an N-acetylalkane-alpha,omega-diamine + CoA + H+.
Identifier: GO:0004145
Synonyms: diamine acetyltransferase activity
Parent terms: is a N-acetyltransferase activity
Aspect: molecular function
Evidence codes: IBA biological aspect of ancestor; IEA electronic annotation

Genes annotated directly (2):
- SATL1 (spermidine/spermine N1-acetyl transferase like 1): enables, IEA
- SAT1 (spermidine/spermine N1-acetyltransferase 1): enables, IEA; IBA
